Organism: Saccharomyces cerevisiae S288C
Source: Saccharomyces Genome Database phenotype annotations

Genes whose perturbation gives this phenotype (1):
- VPS34 (phosphatidylinositol 3-kinase VPS34): activation, classical genetics, reduction in PI3P levels to 60% that of wt PMID:33237833; reduction of function, classical genetics, reduction in PI3P levels by 25% relative to wt PMID:33237833; reduction of function, classical genetics, reduction in PI3P levels to 22% that of wt PMID:33237833

Phenotype: chemical compound accumulation: decreased (phosphatidylinositol 3-phosphate)
Parent terms: is a chemical compound accumulation: decreased
